# gingivitis

Organism: Rattus norvegicus
Source: Rat Genome Database disease ontology annotations
Evidence codes: ISO sequence orthology

Inflammation of gum tissue (GINGIVA) without loss of connective tissue.

Genes annotated directly (45):
- Col2a1 (collagen type II alpha 1 chain): ISO from ClinVar PMID:28492532
- Mars1 (methionyl-tRNA synthetase 1): ISO from ClinVar PMID:25741868
- Nf1 (neurofibromin 1): ISO from ClinVar PMID:10678181
- Pole (DNA polymerase epsilon, catalytic subunit): ISO from ClinVar PMID:25741868
- Nadk2 (NAD kinase 2, mitochondrial): ISO from ClinVar PMID:28492532
- Fmod (fibromodulin): ISO PMID:15196146
- Cdkn2a (cyclin-dependent kinase inhibitor 2A): ISO from ClinVar PMID:10070944
- Atm (ATM serine/threonine kinase): ISO from ClinVar PMID:17344846
- Col11a1 (collagen type XI alpha 1 chain): ISO from ClinVar PMID:28492532
- Ext2 (exostosin glycosyltransferase 2): ISO from ClinVar PMID:25741868
- Dmd (dystrophin): ISO from ClinVar PMID:28492532
- Mc4r (melanocortin 4 receptor): ISO from ClinVar PMID:10199800
- Mrpl3 (mitochondrial ribosomal protein L3): ISO from ClinVar PMID:28492532
- Mylk (myosin light chain kinase): ISO from ClinVar PMID:25741868
- Zfp469 (zinc finger protein 469): ISO from ClinVar PMID:28492532
- Wac (WW domain containing adaptor with coiled-coil): ISO from ClinVar PMID:25741868
- Col1a1 (collagen type I alpha 1 chain): ISO from ClinVar PMID:16786509
- Coasy (Coenzyme A synthase): ISO from ClinVar PMID:25741868
- Il6 (interleukin 6): ISO PMID:19186972
- Tgfbr2 (transforming growth factor, beta receptor 2): ISO from ClinVar PMID:25741868
- Vegfa (vascular endothelial growth factor A): ISO PMID:18206400
- Tmem126b (transmembrane protein 126B): ISO from ClinVar PMID:25741868
- Col9a3 (collagen type IX alpha 3 chain): ISO from ClinVar PMID:25741868
- Zap70 (zeta chain of T cell receptor associated protein kinase 70): ISO from ClinVar PMID:25741868
- Kmt2a (lysine methyltransferase 2A): ISO from ClinVar PMID:25741868
- Man1b1 (mannosidase, alpha, class 1B, member 1): ISO from ClinVar PMID:24566669
- Runx1 (RUNX family transcription factor 1): ISO from ClinVar PMID:23753029
- Pms2 (PMS1 homolog 2, mismatch repair system component): ISO from ClinVar PMID:17576681
- Myh11 (myosin heavy chain 11): ISO from ClinVar PMID:25741868
- Tbk1 (TANK-binding kinase 1): ISO from ClinVar PMID:25700176
- Scn11a (sodium voltage-gated channel alpha subunit 11): ISO from ClinVar PMID:28492532
- Plod3 (procollagen-lysine, 2-oxoglutarate 5-dioxygenase 3): ISO from ClinVar PMID:28492532
- Brca2 (BRCA2, DNA repair associated): ISO from ClinVar PMID:25741868
- Cdh1 (cadherin 1): ISO from ClinVar PMID:25741868
- Smad3 (SMAD family member 3): ISO from ClinVar PMID:25741868
- Syn1 (synapsin I): ISO from ClinVar PMID:25741868
- Apc (APC regulator of WNT signaling pathway): ISO from ClinVar PMID:1316610
- Kdm5c (lysine demethylase 5C): ISO from ClinVar PMID:28492532
- Col5a1 (collagen type V alpha 1 chain): ISO from ClinVar PMID:25741868
- Col9a1 (collagen type IX alpha 1 chain): ISO from ClinVar PMID:25741868
- Slc2a10 (solute carrier family 2 member 10): ISO from ClinVar PMID:17935213
- Med13 (mediator complex subunit 13): ISO from ClinVar PMID:25741868
- Mpv17 (mitochondrial inner membrane protein MPV17): ISO from ClinVar PMID:23714749
- Tnfrsf8 (TNF receptor superfamily member 8): ISO from CTD PMID:9379333
- Flna (filamin A): ISO from ClinVar PMID:25741868

Genes annotated directly: ISO from ClinVar (7):
- Ltbp4 (latent transforming growth factor beta binding protein 4)
- Prkg1 (protein kinase cGMP-dependent 1)
- Tcf4 (transcription factor 4)
- Ash1l (ASH1 like histone lysine methyltransferase)
- Gfap (glial fibrillary acidic protein)
- Chmp2b (charged multivesicular body protein 2B)
- Eef2 (eukaryotic translation elongation factor 2)

Identifier: DOID:3087
Synonyms: acute gingivitis; chronic gingivitis; Gingivitides
Parent terms: is a gingival disease
